Disease: atherosclerosis
Species: Saccharomyces cerevisiae S288C
Database: Alliance of Genome Resources disease annotations
Description: An arteriosclerotic cardiovascular disease that is characterized by the build-up of fatty material and calcium deposition in the arterial wall resulting in partial or complete occlusion of the arterial lumen. Disease is located within the tunica intima of large and small arteries.
Identifier: DOID:1936
Synonyms: ALP; Atherogenesis; ATHEROGENIC LIPOPROTEIN PHENOTYPE; ATHS
Parent terms: is a arteriosclerotic cardiovascular disease
Child terms with annotated genes: peripheral artery disease (3); cerebral atherosclerosis (1)
Evidence codes: IEA electronic annotation

Associated genes (19):
- ABF2 (DNA-binding protein ABF2): marker via orthology, IEA based on Hmgb1 (Rno)
- ATS1 (Ats1p): marker via orthology, IEA based on SERGEF (Hsa)
- BNI4 (Bni4p): implicated via orthology, IEA based on PHACTR1 (Hsa)
- BUD2 (GTPase-activating protein BUD2): marker via orthology, IEA based on DAB2IP (Hsa)
- GLN1 (glutamate--ammonia ligase): marker via orthology, IEA based on GLUL (Hsa)
- HST1 (histone deacetylase HST1): marker via orthology, IEA based on SIRT1 (Hsa), Sirt1 (Rno)
- KEX2 (kexin KEX2): marker via orthology, IEA based on PCSK5 (Hsa)
- LSM4 (U6 snRNA complex subunit LSM4): marker via orthology, IEA based on LSM4 (Hsa)
- MET12 (methylenetetrahydrofolate reductase (NAD(P)H) MET12): implicated via orthology, IEA based on MTHFR (Hsa)
- MET13 (methylenetetrahydrofolate reductase (NAD(P)H) MET13): implicated via orthology, IEA based on MTHFR (Hsa)
- NAB3 (Nab3p): marker via orthology, IEA based on HNRNPC (Hsa)
- SBA1 (Hsp90 cochaperone SBA1): marker via orthology, IEA based on PTGES3 (Hsa)
- SIR2 (NAD-dependent histone deacetylase SIR2): marker via orthology, IEA based on SIRT1 (Hsa), Sirt1 (Rno)
- SSA1 (Hsp70 family ATPase SSA1): marker via orthology, IEA based on HSPA1A (Hsa) | implicated via orthology, IEA based on HSPA1A (Hsa), HSPA1B (Hsa)
- SSA2 (Hsp70 family chaperone SSA2): implicated via orthology, IEA based on HSPA1A (Hsa), HSPA1B (Hsa) | marker via orthology, IEA based on HSPA1A (Hsa)
- SSA3 (Hsp70 family ATPase SSA3): implicated via orthology, IEA based on HSPA1A (Hsa), HSPA1B (Hsa) | marker via orthology, IEA based on HSPA1A (Hsa)
- SSA4 (Hsp70 family chaperone SSA4): implicated via orthology, IEA based on HSPA1A (Hsa), HSPA1B (Hsa) | marker via orthology, IEA based on HSPA1A (Hsa)
- UBR1 (E3 ubiquitin-protein ligase UBR1): marker via orthology, IEA based on UBR1 (Hsa)
- UBR2 (putative ubiquitin-protein ligase UBR2): marker via orthology, IEA based on UBR1 (Hsa)

Further genes annotated to more specific terms (1):
- CDC24 (Rho family guanine nucleotide exchange factor CDC24)
